GO0031430 m band
Homo sapiens, miEAA, miRWalk GO mature

microRNAs (36):
- hsa-miR-93-5p
- hsa-miR-378a-3p
- hsa-miR-192-5p
- hsa-miR-195-5p
- hsa-let-7a-5p
- hsa-miR-34a-5p
- hsa-miR-122-5p
- hsa-miR-155-5p
- hsa-miR-125a-5p
- hsa-miR-26a-5p
- hsa-miR-204-5p
- hsa-miR-193b-3p
- hsa-miR-124-3p
- hsa-miR-877-3p
- hsa-miR-9-5p
- hsa-miR-18a-3p
- hsa-miR-92a-3p
- hsa-miR-17-5p
- hsa-miR-331-3p
- hsa-miR-181d-5p
- hsa-miR-215-5p
- hsa-miR-3177-3p
- hsa-miR-744-5p
- hsa-let-7e-5p
- hsa-miR-615-3p
- hsa-miR-149-5p
- hsa-miR-1260b
- hsa-miR-222-3p
- hsa-miR-1301-3p
- hsa-miR-335-5p
- hsa-miR-484
- hsa-miR-590-3p
- hsa-miR-1-3p
- hsa-miR-423-3p
- hsa-miR-148b-3p
- hsa-miR-589-3p
